Organism: Macaca mulatta
Source: Gene Ontology annotations
Aspect: cellular component
Evidence codes: IBA biological aspect of ancestor; IEA electronic annotation

Genes annotated directly (4):
- TARBP2 (TARBP2 subunit of RISC loading complex): part of, IEA; IBA
- DICER1 (dicer 1, ribonuclease III): part of, IEA; IBA
- A0A5F7ZI87: part of, IBA
- PRKRA (protein activator of interferon induced protein kinase EIF2AK2): part of, IBA; IEA

Genes annotated directly: part of, IEA (5):
- AGO4 (argonaute RISC component 4)
- AGO3 (argonaute RISC catalytic component 3)
- DHX9 (DExH-box helicase 9)
- AGO2 (argonaute RISC catalytic component 2)
- AGO1 (argonaute RISC component 1)

GO term: RISC-loading complex
A trimeric protein complex required for the formation of a mature RNA-induced silencing complex (RISC). In humans the complex is composed of the endonuclease Dicer (DICER1), TRBP (TARBP2) and the Argonaute protein Ago2 (EIF2C2/AGO2). Within the complex, Dicer and TRBP are required to process precursor miRNAs (pre-miRNAs) to mature miRNAs and then load them onto Ago2. Ago2 bound to the mature miRNA constitutes the minimal RISC and may subsequently dissociate from Dicer and TRBP. This complex has endoribonuclease activity.
Identifier: GO:0070578
Synonyms: microRNA loading complex; miRLC
Parent terms: is a endoribonuclease complex
